Organism: Mus musculus
Source: Alliance of Genome Resources disease annotations
Evidence codes: IEA electronic annotation

Associated genes (1):
- Smarca2 (SWI/SNF related BAF chromatin remodeling complex subunit ATPase 2): implicated via orthology, IEA based on SMARCA2 (Hsa)

Disease: blepharophimosis-impaired intellectual development syndrome
A syndrome that is characterized by a distinct facial appearance with blepharophimosis and global development delay and that has material basis in heterozygous mutation in the SMARCA2 gene on chromosome 9p24.
Identifier: DOID:0081442
Synonyms: BIS; SMARCA2-related blepharophimosis-intellectual disability syndrome
Parent terms: is a autosomal dominant disease; is a blepharophimosis; is a intellectual disability; is a syndrome
